Rabies virus silver-haired bat-associated SHBRV: curated Gene Ontology annotations
Source: UniProt-GOA
Evidence codes: ISS sequence or structural similarity

host cell cytoplasm (cellular component, GO:0030430)
- L (Large structural protein): located in, ISS
- M (Matrix protein): located in, ISS

host cell endomembrane system (cellular component, GO:0033645)
- M: located in, ISS

viral membrane (cellular component, GO:0036338)
- G (Glycoprotein): located in, ISS

virion membrane (cellular component, GO:0055036)
- M: located in, ISS

entry receptor-mediated virion attachment to host cell (biological process, GO:0098670)
- G: involved in, ISS

fusion of virus membrane with host endosome membrane (biological process, GO:0039654)
- G: involved in, ISS

negative stranded viral RNA replication (biological process, GO:0039689)
- L: involved in, ISS

GTPase activity (molecular function, GO:0003924)
- L: enables, ISS
